RSPH14 (Homo sapiens): relations recorded in MSigDB transcription factor motif sets

RSPH14 has its expression controlled by NRF1; RFX1.